Organism: Rattus norvegicus
Source: Gene Ontology annotations
Aspect: cellular component
Evidence codes: IEA electronic annotation; ISO sequence orthology

Genes annotated directly (1):
- St3gal1 (ST3 beta-galactoside alpha-2,3-sialyltransferase 1): located in, IEA; ISO

GO term: Golgi medial cisterna membrane
The lipid bilayer surrounding any of the thin, flattened compartments that form the medial portion of the Golgi complex.
Identifier: GO:1990675
Synonyms: Golgi apparatus medial cisterna membrane; medial-Golgi cisterna membrane
Parent terms: is a Golgi cisterna membrane; part of Golgi medial cisterna
